Disease: exocrine pancreatic insufficiency
Species: Caenorhabditis elegans
Database: Alliance of Genome Resources disease annotations
Description: A pancreas disease that is characterized by the inability of the exocrine pancreas to produce and secrete an adequate amount of digestive enzymes into the small intestine.
Identifier: DOID:13316
Synonyms: EPI; exocrine pancreatic insufficiencies; pancreatic insufficiencies; pancreatic insufficiency
Parent terms: is a pancreas disease
Child terms with annotated genes: Shwachman-Diamond syndrome (7); Johanson-Blizzard syndrome (1)
Evidence codes: IEA electronic annotation

Associated genes (7):
- aagr-2 (P-type domain-containing protein): marker via orthology, IEA based on Si (Rno)
- cox-4 (Cytochrome c oxidase subunit 4): implicated via orthology, IEA based on COX4I2 (Hsa)
- nhx-2 (Na(+)/H(+) exchanger protein 2): implicated via orthology, IEA based on SLC9A3 (Hsa)
- nhx-3 (putative Na(+)/H(+) antiporter nhx-3): implicated via orthology, IEA based on SLC9A3 (Hsa)
- nhx-6 (Sodium/hydrogen exchanger): implicated via orthology, IEA based on SLC9A3 (Hsa)
- nhx-9 (putative Na(+)/H(+) antiporter nhx-9): implicated via orthology, IEA based on SLC9A3 (Hsa)
- snf-6 (Sodium-dependent acetylcholine transporter): implicated via orthology, IEA based on SLC6A14 (Hsa)

Further genes annotated to more specific terms (8):
eif-6, K10C3.5, ubr-1, lpd-7, sbds-1, srp-2, rpl-3, F21D5.7
